Organism: Mus musculus
Source: MSigDB 2026.2.Mm, Mammalian Phenotype Ontology

Members (196):
Cd209b, Ighg1, Chrna4, Bhlhe40, Pstpip2, Flg, Cmah, Lck, Chrnb2, Il4, Nudcd3, Rc3h1, Fcmr, Pdcd1lg2, Itgb3, Ifit2, Ptpn22, Abcb1a, Timd4, Nfatc1, C9orf72, Lama2, Ch25h, Birc3, Il2ra,
Il13, Il17f, Bcl2l11, Ptpn6, Trex1, Stat6, Tbc1d10c, Man2a1, Ccl2, Polb, Itgb2, Nfkbie, Crtc1, AA467197, Cyp19a1, Il13ra2, Ifng, Fasl, Rel, Tlr8, Pld4, Il4ra, Spta1, Lat, Tnip1,
Sema4b, Zc3h12a, Il2, Gadd45a, Ro60, Adcy9, Gapt, Adgrg3, Retnla, Nipal3, Clec4a2, Igha, Fgl2, Mir150, Pik3cd, Cd1d1, Gpr15lg, Cd8b1, Cd79a, Cd274, Prkcd, Fcgr1, Lrrc8a, H2-Oa, Ash1l,
Npy1r, Niban3, Ifih1, Hrh1, Nfkb2, Fcrla, Ccr4, Ccr1, Lgals2, Icos, Grk6, Il10, Gabpb2, Lyn, Cxcr4, Btn2a2, Cd81, Tnfsf10, Btla, Rassf5, Ikzf3, Nlrp6, Cabin1, Pip4k2c, Cd28,
Bank1, Tank, Rasgrp1, Efhd2, Hr, Inpp5d, Cebpb, Lcp2, Lax1, Ighm, Ccr7, Sh2b2, Tnfsf13, Fcgr2b, Dusp4, Map4k5, Btk, Nfatc2, Rnf128, Hsd17b11, Pdcd1, Pkn1, Samsn1, Tmem234, Ccr2,
Retnlb, Ftx, Avpr1a, Traf3ip2, Nfkb1, Pigr, Ly86, Zap70, Zscan10, Myd88, Foxp3, Ccr5, Map3k8, Efs, Scarf1, Tcirg1, Pycard, Fam210b, Mgat5b, Tnfrsf21, Cacnb4, Il6st, Fas, C1qtnf3, Stat1,
Il13ra1, Jak1, Ptprc, Dlk1, Uxs1, Ppia, B3gnt5, Mmp25, Zc3h12c, Ccl28, Cyld, Selp, Il2rb, Gnai2, Tnfrsf9, Mbl1, Lgals3, Nfe2l2, Unc93b1, Il6, Ikzf1, Gba1, Rgs13, Hsd17b14, Cd40,
C1qtnf6, Pparg, Pik3c2a, Mavs, Nfkbia, Fyn, Def6, Tnfrsf13b, Dok3, Esr1, Mysm1, Gpr132, Cd69, Il10ra, Tyrobp, Ighg2c, Sh2d1a, Nos2, Cdkn1a, Fcrlb, Cd22

Gene list: MP_INCREASED_IGG_LEVEL
greater than normal immunoglobulin class G level
Exact source: MP:0002493
